digestion
Xenopus tropicalis, Gene Ontology annotations

The whole of the physical, chemical, and biochemical processes carried out by multicellular organisms to break down ingested nutrients into components that may be easily absorbed and directed into metabolism.

Identifier: GO:0007586
Parent terms: is a multicellular organismal process
Child terms with annotated genes: digestive system process (17); lipid digestion (2)
Aspect: biological process
Evidence codes: IBA biological aspect of ancestor; IEA electronic annotation

Genes annotated directly (1):
- cck (cholecystokinin): acts upstream of or within, IEA | involved in, IBA

Genes annotated directly: acts upstream of or within, IEA (6):
cd59, clps, gast, LOC116411701, ucn3, xt6l

Further genes annotated to more specific terms (17):
- f11r (F11 receptor)
- npc1 (NPC intracellular cholesterol transporter 1)
- muc4.2 (mucin 4 gene 2)
- chrm3 (cholinergic receptor, muscarinic 3)
- npc1l1 (NPC1 like 1)
- chrm5 (cholinergic receptor, muscarinic 5)
- chrm1 (cholinergic receptor, muscarinic 1)
- tff3.6 (trefoil factor 3, gene 6)
- tff3.5 (trefoil factor 3, gene 5)
- tff3.7 (trefoil factor 3, gene 7)
- cel (carboxyl ester lipase, gene 1)
- tff3.8 (trefoil factor 3 gene 8)
- cel.2 (carboxyl ester lipase, gene 2)
- tff3.3 (trefoil factor 3, gene 3)
- vsig1 (V-set and immunoglobulin domain containing 1)
- cracd (capping protein inhibiting regulator of actin dynamics)
- hrh2 (histamine receptor H2)
